defense response to fungus (GO:0050832)
Arabidopsis thaliana, miEAA, GO Annotations indirect mature

microRNAs (1):
- ath-miR1888a
